Organism: Homo sapiens
Source: DisGeNET, all sources
Class: Disease or Syndrome

Score 0.3 or more (1):
SPG7

Score below 0.1, mostly text-mined (5):
- AFG3L2 (AFG3 like matrix AAA peptidase subunit 2)
- OPA1 (OPA1 mitochondrial dynamin like GTPase)
- CYP7B1 (cytochrome P450 family 7 subfamily B member 1)
- REEP1 (receptor accessory protein 1)
- SPG11 (SPG11 vesicle trafficking associated, spatacsin)

Disease: SPASTIC PARAPLEGIA 7, AUTOSOMAL RECESSIVE
UMLS: C1846564
